Overactive Bladder Syndrome
Homo sapiens, Harmonizome dataset DisGeNET Gene-Disease Associations

Link: https://www.disgenet.org/browser/0/1/0/C4020898
Set type: disease
Association: gene-disease associations curated from genetic association studies
Measurement: genetic association by data aggregation from genome-wide association and other genetic association studies

Genes (9):
ADRB3, BDNF, CXCL10, DAO, NGF, P2RX1, P2RX3, SNAP25, TPSD1
